Organism: Homo sapiens
Source: Harmonizome dataset InterPro Predicted Protein Domain Annotations
Set type: protein domain
Association: protein-protein domain associations by sequence similarity to domain signatures
Measurement: association by computational motif search

Genes (39):
- ADAM10 (ADAM metallopeptidase domain 10)
- ADAM11 (ADAM metallopeptidase domain 11)
- ADAM12 (ADAM metallopeptidase domain 12)
- ADAM15 (ADAM metallopeptidase domain 15)
- ADAM17 (ADAM metallopeptidase domain 17)
- ADAM18 (ADAM metallopeptidase domain 18)
- ADAM19 (ADAM metallopeptidase domain 19)
- ADAM2 (ADAM metallopeptidase domain 2)
- ADAM20 (ADAM metallopeptidase domain 20)
- ADAM21 (ADAM metallopeptidase domain 21)
- ADAM22 (ADAM metallopeptidase domain 22)
- ADAM23 (ADAM metallopeptidase domain 23)
- ADAM28 (ADAM metallopeptidase domain 28)
- ADAM29 (ADAM metallopeptidase domain 29)
- ADAM30 (ADAM metallopeptidase domain 30)
- ADAM32 (ADAM metallopeptidase domain 32)
- ADAM33 (ADAM metallopeptidase domain 33)
- ADAM7 (ADAM metallopeptidase domain 7)
- ADAM8 (ADAM metallopeptidase domain 8)
- ADAM9 (ADAM metallopeptidase domain 9)
- ADAMDEC1 (ADAM like decysin 1)
- ADAMTS1 (ADAM metallopeptidase with thrombospondin type 1 motif 1)
- ADAMTS10 (ADAM metallopeptidase with thrombospondin type 1 motif 10)
- ADAMTS12 (ADAM metallopeptidase with thrombospondin type 1 motif 12)
- ADAMTS14 (ADAM metallopeptidase with thrombospondin type 1 motif 14)
- ADAMTS15 (ADAM metallopeptidase with thrombospondin type 1 motif 15)
- ADAMTS16 (ADAM metallopeptidase with thrombospondin type 1 motif 16)
- ADAMTS17 (ADAM metallopeptidase with thrombospondin type 1 motif 17)
- ADAMTS18 (ADAM metallopeptidase with thrombospondin type 1 motif 18)
- ADAMTS19 (ADAM metallopeptidase with thrombospondin type 1 motif 19)
- ADAMTS2 (ADAM metallopeptidase with thrombospondin type 1 motif 2)
- ADAMTS20 (ADAM metallopeptidase with thrombospondin type 1 motif 20)
- ADAMTS3 (ADAM metallopeptidase with thrombospondin type 1 motif 3)
- ADAMTS4 (ADAM metallopeptidase with thrombospondin type 1 motif 4)
- ADAMTS5 (ADAM metallopeptidase with thrombospondin type 1 motif 5)
- ADAMTS6 (ADAM metallopeptidase with thrombospondin type 1 motif 6)
- ADAMTS7 (ADAM metallopeptidase with thrombospondin type 1 motif 7)
- ADAMTS8 (ADAM metallopeptidase with thrombospondin type 1 motif 8)
- ADAMTS9 (ADAM metallopeptidase with thrombospondin type 1 motif 9)

Gene set: Peptidase M12B, propeptide
Link: https://www.ebi.ac.uk/interpro/entry/IPR002870
